Set: ARID1A
Species: Homo sapiens
Database: Harmonizome dataset Pathway Commons Protein-Protein Interactions
Description: AT rich interactive domain 1A (SWI-like). This gene encodes a member of the SWI/SNF family, whose members have helicase and ATPase activities and are thought to regulate transcription of certain genes by altering the chromatin structure around those genes. The encoded protein is part of the large ATP-dependent chromatin remodeling complex SNF/SWI, which is required for transcriptional activation of genes normally repressed by chromatin. It possesses at least two conserved domains that could be important for its function. First, it has a DNA-binding domain that can specifically bind an AT-rich DNA sequence known to be recognized by a SNF/SWI complex at the beta-globin locus. Second, the C-terminus of the protein can stimulate glucocorticoid receptor-dependent transcriptional activation. It is thought that the protein encoded by this gene confers specificity to the SNF/SWI complex and may recruit the complex to its targets through either protein-DNA or protein-protein interactions. Two transcript variants encoding different isoforms have been found for this gene. [provided by RefSeq, Jul 2008] (NCBI Entrez Gene Database, 8289)
Link: http://www.ncbi.nlm.nih.gov/gene/8289
Set type: interacting protein
Association: protein-protein associations from low-throughput or high-throughput protein-protein interaction data
Measurement: association by data aggregation

Genes (879):
MBD2 SFPQ CDK9 SRC ERCC6L INTS3 TRUB1 PIK3R4 AMOTL1 LRRC1 DHX15 BCLAF1 H4C6 RPL7A MARK2 SF3A1 LRWD1 DSP RASSF8 NELFB RBM10 PSMC6 PSTPIP2 SRP68 UBE2Q1
ELP1 CHTF18 SPTBN1 CDK2 EPHB6 DHX30 RPS14 LEFTY2 HNRNPA2B1 KNL1 EBF1 SRSF5 COPS6 ZNF638 PAK1 FIP1L1 KHDRBS1 NPM1 HNRNPD PARVB SMN2 RUVBL1 APEX1 SP3 DDX1
RPL8 PPP1CA ARFIP1 RAE1 SREK1 KDM1A NAV3 THYN1 XPO6 UBE2M AHNAK DNM2 HSPA12A CHD3 PRP4K RPLP0 EIF2S3 CPSF2 DHX9 SMC2 NR2C2 SART1 TANC2 NCAPG GCN1
PSMC4 PLPP3 SIN3B XRN2 RBBP4 BAZ1B SNRPA1 PSMD2 RPS6KA4 HSF4 TFCP2 ZNF443 ITCH PELO SP1 HDAC9 WAPL SMAD3 UCHL5 DNAJA1 CSK RAD18 TUBB1 NFIC PKP3
TAF12 TAF5L ARF5 EXOSC6 AURKB ORC2 NSUN5 PPARGC1A PGR DDX42 SENP7 TUBA1C ECT2 SMAD2 MDC1 MTA2 LRRC40 BRD2 AFG2A SEC23A RAVER1 DNAJC13 HMGB2 SHROOM3 TLN2
U2SURP POGZ TTF2 HNRNPA1 POLR2A EIF4ENIF1 SQSTM1 LENG9 RPL24 PRPF6 SEPTIN7 ERCC5 TERF2IP SMARCE1 HNRNPAB ARHGEF1 ILK SMARCD3 DIAPH3 CDK1 SNRPD3 GSPT1 DCTN1 UTP6 SNUPN
POLR3E SMC1A EIF3H HELZ2 RBM4 GATAD2B CACNA1A PARP12 SRP19 TP53 PFKM CTNND1 IPO7 U2AF1 CCT6A NCAPD2 HPF1 DDX19A WDR35 DDX17 HDAC4 NOLC1 SMC3 KPNA1 E2F3
MYO15B SMO CCNB1 SHC1 PARP4 PABPN1 PARVA AMOTL2 IPO5 TIAL1 APBB1IP FUBP1 SMARCA2 CLINT1 PPP6R3 RPL3 SF3B1 TUFM OXSR1 VPS33B POLR2C USO1 COPS3 GSDME PRDM16
DOCK2 PCBP2 DDX21 EED CCT7 TUBGCP3 TOP2A NIBAN2 TLN1 CARD10 EIF2AK3 TUBB4B CHD1L POLR1C DYNC1LI2 RALY BLM POLE2 HNRNPK U2AF2 E2F4 TMPO DOCK1 BTAF1 EXOC5
RNF32-DT PHF10 ACTB EXOC4 XPO5 YBX1 TRIM21 GOLGB1 ZNF335 MPP2 TOPBP1 TUBB POLE VIM MRE11 BRD8 ARFGEF2 MDN1 INO80E RPL22 UBA5 TNPO1 TNFAIP2 RBM45 NCAPH
PRPF19 SAE1 INTS12 LRRC47 LIMS1 HNRNPC NACC1 RBM14 HUWE1 SPTLC2 PTBP1 HTATSF1 EIF4A1 KLF1 MYBBP1A LMO7 CSMD1 OLA1 GTPBP1 KIF21A CLOCK DNM1L PKNOX1 ANAPC2 MACF1
PSMD3 CHD4 SETX FANCD2 TUBGCP4 RNF130 EPB41L3 EPS8L2 ARHGAP35 MAP7 ZC3HC1 CARM1 GATA1 CPSF1 COPG2 LSM1 NFKB2 CUL2 DOCK5 METTL13 MLLT1 NRG1 DOCK8 RPL19 ETV6
ABCF1 RPS3 SRSF1 DNAH9 WDR33 PDCD6IP VPS33A HNRNPA0 ZNF462 EPPK1 CDKN2AIP HLTF TRMT1L TPX2 MAD1L1 SNX12 PRCC SNAPC4 PARP1 ANAPC1 TMOD3 GTF3C3 THRAP3 KMT2D PRKAG1
AP1B1 CHD7 EHMT1 KDM2A CDC27 RANGAP1 DDX6 MED12 SIN3A NF1 CDC23 DCTN2 TRIP13 WRNIP1 NUP37 ARNT2 CNOT3 KMT2B COPS5 MED16 RPS25 EIF2S2 PAK4 GTF3C4 RXRB
EIF3B HSP90B1 SAP130 SRSF3 WNT16 EXOC7 RCOR1 HDLBP NEDD4 NUDT21 EEFSEC PCNT DDX19B HSPB1 SOX2 H3C15 EWSR1 THAP1 ZZZ3 EIF5B HNRNPL CPSF6 RPAP2 PDLIM7 EXOC3
ILF3 NONO ACIN1 SRGAP3 SPEN MLKL HSPA6 SMARCB1 MAP2K7 EBNA1BP2 TUBG1 YBX3 UBP1 ARCN1 ESRRA DNTTIP1 CAPZA1 YWHAH BRD7 ANXA11 MATR3 MELK GNA14 WIZ PPP2R1A
ROCK2 INTS8 POLD1 MTMR6 YLPM1 KIF13B GATAD2A TRAP1 CLP1 RFC5 DDX47 GPS2 YTHDC2 EHD4 EIF3L TP53BP2 HSPD1 TOX4 GAS7 POU2F3 EIF4A3 MAGEE2 MORF4L1 USP24 TARDBP
HNRNPR APBB1 PURA RIF1 AURKA ETF1 EFTUD2 HIC1 EIF3G MIDEAS ARF4 AKAP8 CLASP1 RPS19 NKRF EXOSC10 SNRPA INTS13 PSMC5 FHOD1 SHOC2 PSMC1 FUS HSPA5 YWHAG
CDC73 UBE2N EHD1 G3BP2 EIF3E SMCHD1 DHX8 SMARCA5 HNRNPH1 MAPK8IP3 UPF1 CTBP1 CDC16 CHD8 MTREX RPL31 SCRIB KANSL1 CCT5 SF3A2 WBP2 CHEK1 SPTAN1 SRSF4 PSMC2
TCP1 UBN1 NCOR1 ELF1 LDLRAP1 RFX5 HSPA8 RBM17 NR2F2 SF3B2 CPNE3 ZBTB7B SCYL2 TAF9 MAGED2 ZHX3 BID THOC1 GTF2I PARP2 H3C2 NIPBL GTF3C2 RBM39 TPR
DDX3X TAF15 ANLN RPS18 EDC4 PFKP MTCL3 CCT2 ACTR2 TAOK1 ATRX EIF4G2 NELFCD NBN E2F5 ZNF326 BRD4 MAP2K4 SMARCAD1 KIF4A CHAF1A ELAVL1 PTBP3 SF3B3 MSH2
DDX39A RBBP7 MAP2K2 ARID2 ANAPC7 KIF11 NFIA GAPDH BABAM1 PABPC1 GTF3C1 TCERG1 RTCB HIRA HIC2 IPO9 PRKDC SS18 EHMT2 POLR3A ARGLU1 SEC23B PSMD13 THOC2 GNB3
RPL36 BZW2 BRIX1 TBL1XR1 SNRPE NUCLEOLIN HNRNPF GTF3C5 SENP3 HNF1A WDR5 NUP153 PSMD11 WNK4 LMNA PUM2 CUL1 DDX5 CTCF PATJ S100A8 PLRG1 ATR USP39 NR2F1
RPS6KB2 NSF RNF17 TUBA4A SRSF7 SSUH2 TUBGCP2 ACTR1A SYMPK SF3A3 COPB1 NUDC ZMYND8 NAT10 PSMD1 EIF3I CNOT1 HNRNPU WDR18 HSP90AA1 LAS1L TERF2 DDX39B KPNB1 CDK3
PRPF8 POLR2E SFI1 AP3B1 EXOC2 SNRPD1 VPS51 COPA CAPG API5 ORC3 KIFBP SEH1L DROSHA RBM7 BUB1 TFAP4 CCT8 ENAH TSG101 TRAF3IP3 YAP1 SEPTIN9 CSTF3 BCL7C
RARA CTNNA1 TEAD3 TRIP12 URI1 DYNC1H1 SRSF2 HDAC5 PKN2 PBRM1 GEMIN6 IDI2 SIRT7 SCAF8 USF2 SMARCC2 ZBTB7C SEC31B SMARCA4 EIF2B4 YY1 DDB1 XRCC6 CUL3 BCL6
PCF11 TNFRSF8 STAT3 AFG2B ARAP1 PTBP2 RFC4 DRG1 ZBTB7A ACTL6A RFC3 PRPF3 NCOR2 MLH1 HMGB3 VPS36 DIDO1 PCBP1 ABCF3 CNOT12 BCAS2 OSBPL1A HAUS7 RIOK1 HSP90AB1
SUMO1 KIF27 TRIB3 ELF2 CKAP5 RAPGEF2 HNRNPA3 CHRAC1 UBC NUP107 TWF1 KTI12 PELP1 SEC24C INTS1 RAD21 WBP4 ATM SNW1 CDC20 MYH9 UBL4A SNRPB2 RBMX PSMD12
HELLS ILF2 CDK12 FERMT1 ADNP MED4 RANBP2 YEATS4 PLK1 NGEF DDX46 SRRM2 PALS1 IK RBBP5 CPSF7 SNRNP70 CCT3 ERAL1 KPNA2 SNX2 UPF2 NUF2 MED23 FEN1
LPAR4 ING1 DPF2 UMPS CAD HNRNPUL1 GMPS PWP1 CDC5L TEAD1 MSH6 RPL13 UHRF2 STAG1 RPL12 TUBA3E SUPV3L1 RFC2 MTA3 EIF4A2 UNC45A SND1 PCNA USP48 BCL9L
DEPDC7 SMARCC1 RAD50 VASP CAND1 SRP72 NFATC2 GEMIN4 PPP2R1B BRCA1 CTTN SRRM1 PNN RPL4 CSE1L SRP54 EXOC1 ERCC1 TRRAP FANCI RACGAP1 DIAPH1 RUVBL2 CNOT10 YEATS2
SMC4 GTPBP4 STAB1 PAXIP1 FASN DMAP1 LUC7L2 FAF1 BAZ1A HMGB1 MBD3 TOP2B LPAR2 MPDZ NUP93 CHERP RAN RING1 UBE2S EEF1A1 SF3B4 NUP155 PPM1D MDM2 NDC80
SYNCRIP CPSF4 TUBB3 PUF60 PPFIA1 DDX41 POLR3D SMARCD2 ITPK1 PHGDH RPAP3 ATF7 MORF4L2 ARID1B MAP2K3 TTK HBS1L POLR2B NR2F6 DYNC1LI1 MVP DTYMK ARHGEF2 SRSF11 VRK1
SUGT1 HDAC1 RBM15 HNRNPM RPL23A EIF2D STK24 COPB2 CABIN1 COPG1 PANX3 SUPT16H CPSF3 ANXA7 BZW1 EIF2S1 STAG2 YWHAE USP10 BUB1B RFX1 TFCP2L1 PSMC3 AQR VDR
IQGAP1 CCNT1 HDAC2 SNRNP40 SRSF6 PCDH9 RNF2 SNRNP200 PRPF40A KIF2C EPRS1 INTS6 FYTTD1 RPS13 PICALM TRIM28 HIP1R BUB3 CWC15 PLEC CCT4 DDX23 GULP1 SMARCD1 RPS3A
PUM1 MED12L BCL11A GNAS
